# tubulin N-acetyltransferase activity

Organism: Xenopus tropicalis
Source: Gene Ontology annotations
Aspect: molecular function
Evidence codes: IBA biological aspect of ancestor; IEA electronic annotation; ISS sequence or structural similarity

Catalysis of the reaction: acetyl-CoA + (alpha-tubulin) L-lysine = CoA + (alpha-tubulin) N6-acetyl-L-lysine. In most organisms it acetylates L-lysine at position 40 of alpha- tubulin.

Genes annotated directly (1):
- atat1 (alpha tubulin acetyltransferase 1): enables, IEA; ISS; IBA

Identifier: GO:0019799
Parent terms: is a protein-lysine-acetyltransferase activity
